ZBTB44 (zinc finger and BTB domain containing 44)
Homo sapiens, ChEA3 tissue library, cervix

Content: genes co-expressed with the factor in samples of this tissue

Co-expressed genes (300):
ARHGEF12, PURA, VPS54, RP11-568G11.4, HEMK2, ELK4, MBTD1, RBL2, TTC17, ASB14, ITPRIPL2, FHIP2A, PFN1P2, OR7E59P, TBCEL, PTAR1, PDE7A, ARHGAP21, CBR4, CTA-246H3.11, ZNF248, TTC3, DYNC1LI2, SULT1C5P, POLI,
PAXBP1, PEX1, DMXL1, RP11-767N6.2, NUFIP2, EFCAB7, DENND11, NBPF19, JMY, WDR19, NRBF2P5, TEX56P, CH17-64J14.4, RP11-474D14.2, RIMKLBP2, LPP, HNRNPU, SENP6, RP11-64D22.1, MSANTD2, ZC3H11A, PCMTD1, DYRK2, BCL2, GTF2IP1,
YPEL2, PANK3, TIA1, PLEKHA8, MED13, RP11-241F15.3, TLCD4-RWDD3, RNF169, RPS6KB1, SNTB2, RGPD6, DCAF4L2, ZGRF1, SNX13, RP11-271K11.5, NKTR, SRGAP2C, ZNF852, PIK3C2A, POFUT3, FRG1GP, SLC5A3, ZNF749, ZBTB33, ZNF37A,
RP4-800G7.3, ZMYM4, ZMYM2, UST, GTF2I, NR1D2, RP11-553D4.2, RP11-718B12.5, MED13L, IGHVIII-44, NBPF10, NBPF20, RLIM, WWC2, WAC, MIX23P3, FBXO9, TNKS2, SOCS5, RAVER2, TTC21B, ZMAT3, CDC42BPA, PDE4D, KIAA0232,
DEFB122, MLLT10, SAMD8, AHI1, MAGI3, LRP6, AC013267.1, ZFYVE9, EPB41, PDE6C, AGO1, SRSF11, AC024560.3, LHX4, DDX17, ANKRD26, DYRK1A, TMEM218, AC068279.3, YTHDC2, PNISR, OTUD3, TASOR, BRAF, RABEP1,
BRWD1, MTCO1P8, RBM26, GOLGA4, TPR, RP11-325E14.5, MYSM1, ARPC4-TTLL3, ZNF124, KIAA1958, NLK, USP48, HNRNPDL, RIC1, ZNF621, KLHL11, MPDZ, ATP5F1AP10, KITLG, NSD3, RBFOX2, USP33, TARBP1, DPP8, RP11-147L13.7,
PRKD3, ROCK2, PRKAA2, RGPD8, RP11-175P13.3, SFR1P1, GOLGB1, KCTD7, ZNF623, ANKRD20A8P, PHIP, OR7E162P, CCNT1, RP11-536L3.4, ZBTB24, MSL1, RP11-213G2.3, TEAD1, CCDC50, ANAPC4, WDR11, ZRANB2, ZBTB1, RP3-418A9.3, BNIP3P42,
FAM13B, ZNF101P2, C2CD2, RP11-409K15.1, CASD1, DIO2, SLC25A27, RP11-203I2.2, SSX3, RP11-144H23.2, PMS2, ZNF451, PIKFYVE, ASH1L, CCDC144BP, USP34, LPGAT1, PHF3, LUC7L3, ATP5PDP4, WDR26, SKIC3, PRPF39, CCDC54, ACKR4,
MTR, RANBP2, PAICSP1, NME9, RP11-268I9.1, PCMTD2, PLN, ATP1B1P1, CFHR4, REV1, ZNF138, CFAP44, MON2, CEP120, RCOR3, RP11-159D12.5, AL354822.1, SECISBP2L, ZNF767P, CEP57, MTND1P3, USP25, AC013470.8, ZNF266, RPL7P14,
IGBP1P1, MKLN1, BRD10, TRIM44, MAN1A2, NR2C1, UBXN7, PTPN4, ZFP62, RP11-265B8.5, LCORL, IFT172, AC026348.1, FTH1P24, YOD1, TCF20, RP11-573M3.3, SLC16A6P1, QRSL1P3, RP1-128O3.6, B3GALNT2, RP3-405J10.5, MIX23P5, RBAK, RB1CC1,
NAPB, MOSMO, VCPIP1, MTCO1P1, SMAD5, HP1BP3, NBPF15, HIPK3, POTEF, CAPN7, GIGYF2, RP11-731C17.1, RP4-814D15.1, TUBE1, USP6, BCLAF1, TEX15, MRE11, KIF13A, ZNF572, TRMT13, ZZZ3, ACAD11, OR11A1, RTKN2,
MSI2, RP3-509L4.3, RP11-91P24.3, GCNT1P3, FBXL4, NHLRC3, TUT4, ZXDA, PSD3, RP11-325L12.5, ZKSCAN1, ZNF460, CHMP4BP1, NCOA2, SEC22C, RP3-389A20.5, RP11-475E11.2, RIMBP3C, PRR14L, HDHD2, ZKSCAN8, HNRNPH1, TP53BP1, MAGOH2P, HECTD2
